# ZFAT (zinc finger and AT-hook domain containing)

Organism: Homo sapiens
Source: GTRD 20.06
Method: at least one ChIP-seq meta-cluster of the factor in the promoter, -1000 to +100 bp from the transcription start site

Bound genes (2654):
ZNF473, EDN1, ERCC6L2-AS1, MIR7-3, SRSF11, TRAF3IP2-AS1, PCK1, ENSG00000120341, ATP9B, AC022509.4, AKT1S1, MIR200CHG, ENSG00000201533, C1orf21, DCAF16, CATSPERB, DAB2IP, EMC1, MICOS10-DT, ARMH3, AC092171.4, MANSC1, RTF1, FEM1A, LRR1,
ENSG00000259467, ZBED3, SLC22A5, TSPAN8, RPS3, ZDHHC12, TMEM94, LMO7, USP53, THAP9, ENSG00000253603, AC018761.2, ENSG00000269307, HMGCS1, AL357140.2, FAM228B, PI4KB, LINC02458, AC112220.2, PSMA3-AS1, TRIP4, PKM, UQCC1, PPOX, LCMT1,
STAM-DT, LNCTAM34A, MED11, ENSG00000181222, ENSG00000261423, RPL7L1P8, SLC24A1, ISY1, BTG3-AS1, ZNF668, TFPT, CASP7, ENSG00000146147, MRPS31P5, SPRED1, EIF1AD, RBBP4, ENSG00000270604, SECISBP2, RNF5, LINC-PINT, SH3BGRL2, PNISR, LENG9, CALM2,
TNFAIP8, VCPIP1, YJU2B, YAE1, BET1, LRRC57, RPS15A, CEP112, PLGRKT, DTWD1, ERH, CASP8, H2AC6, SDF2, PCDH1, A2M-AS1, SMAD7, MPND, TMC1, UTP3, MED7, ANAPC2, MDM2, ENSG00000271991, MYBPC1,
ADGRF4, EEA1, RN7SL1, SMPD4, SMIM15, BECN1, GFM1, HDAC1, KDM1A, ENSG00000253677, ACAD10, MLEC, IFT74-AS1, TAF9, NAXE, LINC00112, SULT1C2, UBR4, ENSG00000244167, MTHFS, SGO1, AC114488.3, KGD4, ZNF518A, ANXA4,
UBC, REV3L, GPN3, KDM4C, LOC105373496, KAT7, ARL14, DNTTIP2, CFAP20, AC008897.2, ZNF503-AS2, CHMP4B, ARSK, BRCA1, AL354707.1, MKLN1-AS, VRK3, AHCYL2, CAST, RNF11, YBEY, SP3, AC012150.1, CAPZA2, METTL25B,
PCBP1-AS1, H4C1, SENP1, NCAPD2, H4C9, OXSR1, AASDH, AGPAT1, ENSG00000235354, PPIL3, MPZL1, UBE2D2, CD55, ANAPC5, EPRS1, ACSS2, CNOT8, TSPAN1, BCL2L15, GRK6, ENSG00000205622, FAM117A, COG3, SEC24C, KDSR,
PRR7, RNF216, TMEM123, LYSMD3, HPS5, METTL8, FAM76B, SRP54, RECQL, ARHGEF1, TNRC18, ASNS, SHLD3, DNAJC14, YWHAZ, MMACHC, KLHDC2, CBX3, TMEM116, HOXA6, LAMC2, LRP6, USO1, ENSG00000260778, LOC124900430,
GDF15, CASP9, ENSG00000262587, SCAND1, BTN3A2, AC125494.1, AP2B1, SNORA21, NFYC, EEF1E1, RFX1, DCUN1D4, SNORD58B, ENSG00000245281, WDR74, PLSCR4, GORAB, TRNAU1AP, PSEN1, CZIB-DT, ENSG00000249572, SNX1, RAF1, PIK3C2B, C12orf76,
LINC02363, CCDC59, RNVU1-19, SETD6, TMOD1, SLC17A5, HNF1A, AC118755.2, STK3, FBXL19, ATG7, IK, MIR5687, KNL1, SPATA17, AC142472.1, FAM135A, ENSG00000253669, NHLRC3, ZNHIT2, TBC1D20, SPATA12, CISD3, SFN, R3HDM1,
EIF3B, ENSG00000229155, TBC1D15, MS4A8, LMBRD2, FAF1, SYNJ2BP-COX16, COMMD6, NSUN4, B4GAT1-DT, ENSG00000229167, SNRNP35, VPS33B-DT, HEXA, TMEM198B, TRMT61B, SULT1B1, ZNF133, ENSG00000244879, HIGD2A, ENSG00000174840, ARID4A, PHAF1, MROH7, PEX39,
C1orf185, ENSG00000261067, ADAMTS7P4, H2BC15, DNMBP, ENSG00000270954, ECT2, TMEM238L, AC092941.1, IARS1, SNORD104, SOD2, SYVN1, FXYD3, MGST3, FBXW11, SLC30A5, CLIC1, OTX1, CGRRF1, MRPL13, SYTL5, RNASEK, GMDS, SDCCAG8,
LURAP1L-AS1, GLIPR1L2, UBQLN1-AS1, NRL, RPS10, CLSTN1, MSI2, ENSG00000254027, CACNB2, CDK5, C6orf62, STMP1, SPTY2D1, ING3, PGAP2, MT1X, INTS14, TXNL4B, ENSG00000275011, TANK, EHF, ISY1-RAB43, AC078883.2, LINC02288, RABIF,
LINC03146, CCT3, AAK1, BCAS3, C12orf57, SEPSECS, TRIM39, RACK1, DNAJC2, MYO9A, MPG, RGMB, ZNF695, CDC40, FAM47E, ENSG00000267740, BANP, AP1M1, STAMBP, AL139099.1, ENSG00000259380, MCM2, ENSG00000269054, COQ4, TESK2,
ZFAS1, OSGEPL1, ENSG00000271220, TRIM69, UQCRQ, PTPRK, COX20, LRIG3, FUS, IREB2, AC097641.2, ZNF687-AS1, ANKRD31, MARS1, RGS20, ENSG00000257489, ESR2, ENSG00000227543, TRMT10C, BAHCC1, UBE4A, NWD1, SSBP1, TMEM143, ZFAND5,
TBC1D23, SERPINB1, UTP20, PPFIBP2, USP43, ENSG00000257379, AC010976.1, LTAP1, SUGP1, AC093249.2, MLH1, EFCAB14, UBQLN1, ACKR2, PCCB, LCA5, AC135279.4, DDA1, NFKBIZ, ANKRD17, ACOT8, VPS13B, CYTIP, HSPA4, HTR7P1,
TLCD1, HOXB3, KBTBD6, TAF2, TM9SF2, CLTA, HCG20, HADHA, PLAC8, ZNF34, HJV, C17orf75, RARS1, LAMB3, ERAP1, CHD9NB, KLHDC10, ZNHIT1, ENSG00000279368, ELF1, YIPF5, ULK4, ENC1, LMAN2L, TMEM62,
EIF3E, ENSG00000283299, AUTS2, PRP4K, S100A11, RND3, DAGLB, ELL3, SMC2, IL23A, EEF1AKMT2, LZTFL1, AADACP1, LINC02777, ZSCAN31, RNVU1-6, TYW1, CCDC102B, C6orf141, ENSG00000277320, EPCAM, ABL2, MIR3189, SCOC, RNPEP,
SGK2, ENSG00000262294, AL031123.2, EAPP, SGTB, INCENP, OAS1, MAP3K4-AS1, SETD1A, H2BC16P, ARAP1, SIAH2, BX284668.6, NDUFB5, SP110, RFFL, CCNT1, PSME3, EDEM2, RNASEK-C17orf49, MIR7-3HG, ZNF281, RAD54B, AC134349.1, EMSY-DT,
ZDHHC1, RPL7P30, NPTN, FEN1, NMT1, ACTR1A, LOC100421622, FEZ2, AP2A1, WBP4, VIL1, GOT1-DT, TBC1D10B, HILPDA, CALR3, KNTC1, CACYBP, MRPS18C, ETV6, SUCLA2, CYP51A1, SLC25A25, WBP2, OSBP, ERAP2,
NFE2L1-DT, USP3, FOCAD-AS1, PDCL, IPO4, ALAS1, RN7SKP192, EYS, ZZZ3, ALG14, AC013394.1, EID1, RAB11B-AS1, LEMD2, AC007950.2, LOC101927687, SEMA3C, ZNF600, MARCHF9, GVQW3, PIGL, DLAT, ENSG00000182621, MYO10, CLDND1,
NOLC1, TBCK, AL049780.2, YLPM1, ENSG00000261553, ACAA1, MROH7-TTC4, RPS26, DNAAF10, TEDC1, PEX12, RNF34, ENSG00000214900, LANCL2, MZT2B, VMAC, PET100, HDAC8, OGA, ZNF444, CCDC159, DTWD2, CENATAC, DRC9, ZNF500,
OIP5-AS1, POLR2H, PDHX, TMEM230, PDCD7, HSPD1, GXYLT2, NKAPD1, AC003991.1, SHOC1, AC026191.1, GJB3, SF3B5, ETFBKMT, RHBDD1, NMNAT1, WDR53, TAPT1, FBXO15, TRMT11, ENSG00000281010, PRH1-PRR4, ATAD2B, ZSCAN26, ITGB5,
LRPPRC, LRP10, STX10, AL365356.4, SNAP23, MET, RPS27L, NUP153, SPINK6, MIR5188, ABCC5-AS1, DHFR2, MIRLET7IHG, ACAA2, NRXN3, AC078880.1, UBR2, SH2D6, VPS28, PSPC1, ENSG00000258101, DNM2, SMCR8, LINC02541, FRG1,
BRD2, AL163953.1, CXXC1, ENSG00000224579, LOC100422399, POFUT3, ZNF684, AC007881.3, CLDND1-AS1, ENSG00000274760, ERCC1, DCTN4, MPV17, TBC1D5, BRK1, VGLL4, UGP2, ZCCHC9, SNRPA1, AC009097.4, ALKBH8, LTB4R2, ZNF687, MDC1, RBFOX2,
MPZL2, AC090527.3, HOXB4, TMEM38B, CPVL, AC103702.1, PTPN11, TDP1, WDR31, EMG1-1, CYCS, FGFR4, AL359232.1, AC005523.1, SLC17A1, CYP4F12, MLF2, SNRPD1, RPS16, HNRNPL, OTUD4, NIF3L1, WEE2-AS1, LMNA, GLOD4,
ENSG00000184220, RPS14, PTGES3, QTRT2, MBP, ZRANB2, SLC25A36, SRRM1, ECHDC1, TAF11, EHD1, MED24, VGLL3, SNHG25, RPL21P19, C1GALT1, NME1, ENSG00000258017, PSMA3, RAB3D, CAPN8, GALK2, TRIM40, C19orf44, ENOX2,
FOXRED1, AC092675.1, ZRANB3, AK2, DUS3L, VTRNA1-1, SRGAP3, USPL1, ARRDC2, ZNF785, ENSG00000235790, LINC00910, NEAT1, GSPT1, RAB23, STARD13, POLG-DT, ARHGEF37, CCDC77, SLCO5A1, GORAB-AS1, ENSG00000278013, PRPF6, PDE4DIPP6, C20orf96,
HCG18, DPP9, FAM227B, SAMD13, WASF2, SUPT6H, ENSG00000277108, ACSL1, MIR550B1, STEAP2, ATG10, BMPR1B, SRPRA, RAD51, MBTD1, NDUFA2, CACTIN, AL365436.2, ZMAT2, UFM1, C2CD2L, POLQ, BRWD1, PGRMC2, ENSG00000186854,
IVD, ENSG00000246334, LINC03014, RNVU1-4, ZNF143-AS1, COX6A1, MAP4K5, SH3PXD2A-AS1, WDR11, TIMM9, PLK2, DXO, PIK3R3, AC011481.1, NCOA7, KLF5, RN7SKP193, ENSG00000115239, AC090844.2, IRF2BP2, H2AC12, CCDC126, ENSG00000260007, NDUFA11, HEXIM1,
LCMT1-AS1, AP005329.3, GBP3, S100A2, PJA2, HBS1L, NDUFA6, AC090181.2, MRPL45, CLHC1, MTARC2, FAM174A-DT, ENSG00000272086, IGSF9, GAB1, LINC01091, RGS5, HELB, PSMC2, SUGT1-DT, C1orf116, ENSG00000275688, NUCKS1, WDR75, PFKM,
ENSG00000105793, SNORA84, PPP1R12A, PPP2R5B, RNU6-952P, MAPKAPK5-AS1, AKAP13, EIF2AK4, GNAI3, YARS1, RPL36AL, VPS4B, RPL23, BCL2L2-PABPN1, KHDC4, NRP1, SPNS1, NHLRC2, NUP98, ESYT1, GTF2E1, KDM3A, VTRNA1-2, ENSG00000259641, NDUFS7,
EMC4, LOC124904154, TMEM259, PSMC3, BSCL2, NRN1, ENSG00000245322, TRIAP1, NKAPP1, RPSA, PLS1, TTC3, TBPL1, CFAP96, ZNF394, TMCC1, LSR, LINC02122, ATG13, ASTE1, MTOR, ANKRD40CL, WDR55, CDIN1, MRPS28,
NIFK-AS1, ERGIC2, POLR1HASP, SLC25A11, AL109811.4, MYO19, ZNHIT6, HMGB1, MAPDA, IRF6, HDGF, HMG20A, ZBED8, AP2S1, ATP11C, ARMH4, BMP2K, AAAS, AC015849.2, ILF3-DT, HMBOX1, GOLGA5, ENSG00000280187, ENSG00000280453, AKAP8L,
CHAC2, ENSG00000229143, IFI35, BET1L, ATG5, H2BC6, PSMC4, IMP4, B3GNT3, MACC1, HSDL2, BCAN-AS2, KLHL7, LIN7C, ENSG00000258311, STK40, NXN, RNF19A, SLC4A1AP, WDR89, H2BC17, LINC01559, ENSG00000250222, TMC5-AS1, OPA1,
FAM111A, POU2F1, FBXL13, BABAM1, MYL12A, AIMP1, CCDC107, RIC8A, PIPOX, NEK8, NOP16, SNHG10, RPL41, MSH3, SCARNA17, DHFR, TRMO, TSPO, MAP3K9, PSMB7, UQCC6, LGR4-AS1, ENSG00000250770, LIMCH1, MRPL51,
ACTN1, VPS52, INTS12, ENSG00000231840, PUM3, B3GALT5, FAM3D, HILPDA-AS1, LINC01852, BCL6, SLC71A1, FERRY3, ERCC6L2, ENSG00000249494, SUPT7L, CNNM4, RHOBTB3, DSG3, UACA, RNPC3, UFC1, COA3, GHITM, HSD17B2, DDOST,
IGFL2, BRPF1, SEC23B, NUFIP2, PRR4, PPIH, COX8A, SEC61G, CCL15, LINC02756, CENPH, RPL37, H3C12, ITGA7, KDM4B, LYRM7, EDC3, AL021878.2, EXD1, COQ5, BTK, PNO1, SNX15, CYP2R1, SLC25A14,
DCAF17, ENSG00000276302, SCAT8, CCPG1, RNVU1-22, WDR91, MINDY3, HSPE1, LRRC49, RN7SKP134, RPS19, FIGNL1, AC020891.1, TM4SF1-AS1, DST, KRT8, LARP4, PRLR, RASA1, LOC100288637, CPSF2, AC068831.6, GPA33, GBA1, ENSG00000255139,
STX3, TBP, TRIM23, ATF6-DT, MTMR2, SUN1, SNHG3, ZC3H8, CCDC125, HNRNPA3, POM121, VPS13B-DT, BPNT1, TOMM40L, HAUS2, ENSG00000226330, PHACTR4, LOH12CR2, TACC1, RBM8A, TMOD3, MIR3131, GSTCD, SMAD3-AS1, TOP3A,
GABRB1, BCL2L14, LINC00240, ANKRD40, GPATCH2, PRH1, VPS33B, UBQLN4, VSTM5, KLC4, H2AC20, FARSB, RPL7AP47, C4orf36, ARHGAP26, MTF2, TIMM50, CLRN3, DCLRE1C, CDCA7L, LMAN2, TSGA10, EML6, CCDC28B, ENSG00000253217,
PLEK2, TMPOP2, MEF2C, ENSG00000232624, DRC3, TCF7L2, STAM, SESN1, GPX2, ERICH1, ZC3H15, LINC00513, MTBP, DYNLRB2, TNPO1, SNHG29, LARS1, CYB5A, NUP155, RPL19, B9D2, PXMP2, H2AC25, TNFRSF10A-DT, BCAR3,
H2AC15, IGFL4, LGALS8, SNX14, EIF2S1, LOC101929609, EIF2S2, PIWIL2, MAU2, TLE4, CYP4F3, RPL18A, SARNP, GPR108, ZNF608, TENT2, LAMTOR2, ANKRA2, LINC00479, BCL2L2, SUCLG1, PIGBOS1, YJU2, HEMK2, F2RL1,
VPS72, RAD51B, ENSG00000217159, AGR3, TPI1P2, NRBF2, CDK7, YAP1, RNF7, COL4A2-AS1, PCBD2, CCDC196, DNAJB6, LEKR1, SPTLC3, AC007029.1, HNRNPD, SERPINI1, PHYKPL, TOX4, RPL5, SEC24D, CSGALNACT1, AC009061.1, TGFBR2,
ZNF391, SSPN, NDUFA9, IDH3B, SNRPB, TPRG1, RPL27, PTCD3, CCNYL1, ENSG00000224988, MIR8059, CYP51A1-AS1, TCP11L2, FAR2, DPP8, ENSG00000257800, ENSG00000251529, H2BC12, CEP57, LOC105274304, QTRT1, DTD2, KMT5C, TSFM, SH3BP5L,
LINC02202, AC005908.2, TOP1, ZFAND6, CLNK, BTNL8, LIN37, MARF1, CCNG2, TSLIG2, IYD, STRN3, RCC1, HARBI1, PHLDA1-AS1, TPRA1, ENSG00000253552, KRT80, PWP1, TMEM183A, NFXL1, GATC, FAM111A-DT, PIGW, SWSAP1,
USP15, ANKRD12, MRPL9, POU2AF1, ENSG00000230457, AL352984.1, PYROXD1, NAT1, SYN2, SNCAIP-AS3, VLDLR-AS1, CDC123, CHD3, ABLIM1, SAP130, CDCA7, CXCL8, MRM3, MYH9-DT, ETF1, UTRN, AC008443.4, MIR6833, CKMT2-AS1, TOMM40,
ENSG00000203546, ENSG00000279140, POLR2B, DSG1-AS1, KRT15, CALU, SART1, ENSG00000257512, AC020922.4, RBCK1, CARMIL1, AK3, MBD6, RAB27A, RPL17-C18orf32, AIDA, BTG1, TRAF7, LIPG, HSP90AB1, LOC102606466, SPATS2L, FUZ, RPS18, RAB21,
B4GAT1, ATF6, SEC61G-DT, SNAPC5, KMT5A, DOHH, TWNK, BZW2, XAB2, ENSG00000246560, PAAF1, COPS2, KIAA0586, DIP2C, MRTO4, TOR1AIP1, EBLN3P, ENSG00000280778, ANAPC15, CCNJL, SLCO5A1-AS1, SMG8, YIPF1, MZF1, TRIM41,
PRR13, RHBDF1, GOLPH3L, TIMM21, MCM3, SKP1, SNORD15A, MLLT3, RNVU1-3, KBTBD2, ENSG00000229473, MALRD1, SEMA4B, RPL17, ENSG00000278952, CENPA, JADE1, HSPE1-MOB4, YBX1, RGMB-AS1, ATP8A1, ENSG00000245904, CDKN2C, LSM8, TERF2,
PRPF31, HYAL3, LARP7, EHD4, ENSG00000249599, TBL1XR1, U2AF2, ARHGEF7, RBBP9, RPS17, PCBP2, ARMC1, ENSG00000275359, SLC39A10, ESRP1, POLR3F, HOXA9, NDUFS3, TRANK1, RPL23AP79, ARSA, WDR83, ZGRF1, IFT88, GPBP1L1,
CSE1L-DT, RPS20, FAM151B-DT, RAB10, OR7E14P, H2AZ1, ARMC10, KIF3A, AC245052.1, AC100791.2, ENSG00000228293, DHX38, ZNF627, TPR, CLASP1, TM9SF3, PSME2P3, SLC18B1, RPL35A, ENSG00000251298, ENSG00000264920, PSMG3, PTMA, BCDIN3D, ENSG00000186301,
SNORD49A, PCNX4, LOC100996437, PPA1, SMC4, TLDC2, PIGS, ENSG00000260170, ENSG00000273184, PRANCR, DMXL1, ALDH4A1, H2AC17, COPS5, CDC23, CSNK1G3, RABGGTB, H4C16, AL121820.2, ENSG00000233937, ENSG00000111780, USP42, DCAKD, AL034374.1, ENSG00000279320,
RIOK1, EEF1A1, ZBTB10, TOM1L2, DNAI7, ZNF217, SP2, GLRA1, RANBP2, SNORA73B, SPAG9, AC092941.2, AL139424.1, LOC105373888, RBM4B, ABI1, EIF4A1, TIMM22, MED18, RNVU1-7, ENSG00000196295, SNX8, ENSG00000279040, UCHL3, H3C11,
RPS10-NUDT3, SCAF11, TAX1BP1-AS1, DCP1A, AC010761.6, YTHDC2, DTL, ABCF2, FLAD1, LOC101929566, DNAJB12, RNF111, MTERF3, ZC3H14, MPC2, MRPL11, PLBD1, MRPS16, ZNF593, HMGN1P16, AC087280.2, ABHD16A, CENPS, B3GALNT2, PSMB6,
METTL15, C9orf72, POLG, PCNX3, ZWILCH, XPNPEP1, PANK1-AS1, DUS2, PPP1CB, COASY, RNY3, BROX, WASF1, TTC1, SETD9, EIF3D, ENSG00000257951, SMIM26, CCDC28A, ENSG00000116957, SFPQ, ATP10B, TPRKB, RNU4ATAC, CCDC28A-AS1,
DAZAP2, AP001267.1, WDR62, DCP2, NSMAF, HS3ST1, RACGAP1, MIR3124, CEP350, AL731577.2, SLC11A2, ENSG00000197099, NUP54, MPLKIP, COQ7, FCF1, HMGCR, GOPC, ARMC6, AL391069.3, PIP5K1B, GTPBP3, SKIC3, TMEM59, NEK10,
ZBTB41, DPAGT1, PRR5L, TUBD1, APTX, GARS1, LTA4H, ENSG00000251526, TAF15, ZNF106, RAD18, AL133551.1, KHSRP, AP3S1, LOC124900275, LRBA, LACTB, GABPB2, FOXN3, ENSG00000205464, AHCTF1, EMSY, PA2G4, SKP2, POLR1C,
TPD52, TSPAN12, WDR37, GSAP, PLAU, NCEH1, MINDY2-DT, SBNO1, CCDC163, ENSG00000279799, WDR83OS, TUBA1B, ACTR2, SCARNA13, CCDC7, MIR4512, DCLRE1A, GSK3B, ENSG00000255198, AF064860.1, PCNP, PRPSAP1, POLR1A, SNRPG, RNU7-1,
PSMD3, PHTF2, MPPE1, NEK4, CDK12, PRKCSH, PIDD1, SP4, RGS9, PRMT9, PLOD3, VMA22, FERMT1, ENSG00000279022, SET, IMPDH1, ENSG00000272888, CRYZL2P-SEC16B, DEPDC5, SOS1, IMPA1, CLTC, SLC12A9, ENSG00000255513, HHLA2,
ENSG00000260729, FRG1-DT, S100A14, ENSG00000227036, DYNC2H1, ANKRD55-AS1, TMEM87A, GDF9, H2AC13, NAALADL2, UEVLD, ENSG00000249345, ENSG00000231154, CSPP1, RPLP2, TM7SF3, SELENOH, THADA, PRMT5, ZNF767P, HES1, NAPA, CENPL, PCBP1, SRRT,
ADI1, MRPL2, PIH1D2, DMKN, DFFA, COPS7A, MRTFA, UFSP2, HMOX1, THUMPD3, FAM174A, RNU5A-1, NUP37, IL10RB, CCT2, ENSG00000280440, IPO13, SLC27A5, MRPS27, ACTMAP, OAZ3, FRRS1, CSTF2T, FOXP2, LOC105374041,
TAFA2, HSPA8, TMEM209, CCAR2, NBR2, RPL11, LSM2, ADAR, ENSG00000203441, GUCY2C, TMEM126B, DTD1, SEC14L5, FBXO24, CCDC124, DMTF1-AS1, TCEANC2, ING4, HIBADH, SNORA64, CDHR2, MGAT2, ATP5F1B, LINC01767, ENSG00000241456,
CAND1, MCRS1, MRPL47, KCTD21-AS1, ABT1, SUPV3L1, C4BPB, RPL10P15, HYCC2, SNORD60, AHCY, RPS2, ENSG00000255508, ITFG2, KDM5A, MSTO1, SYNJ2BP, CASC11, RSRC2, RN7SL346P, PGGT1B, ABCA15P, REEP3, ARIH1, HMOX2,
RPL36A, COPS7B, HDGFL2, CCDC191, RBM15, ABCC10, C1orf105, MTFR2, ACAT2, ZNF169, ENSA, SGO2, NAGK, SEC31A, CEP44, AC079305.1, BCAT1, CCDC174, ATG12, ENSG00000266969, TTI2, GTF3A, TBC1D1, TSPAN15, EPOR,
BAG6, ZNF503, TRIM4, RNU5D-1, PPM1K, TP53, ENSG00000256100, UCP2, AL139099.4, PPFIBP1, M6PR, TEC, BTBD10, LOC124901405, PPP1R13L, ATP5F1A, FBXO45, PFDN1, LRIG3-DT, RPS12, ENSG00000187534, LOC107984643, SLC7A6, CXCL17, RNU7-195P,
PCLAF, MINDY2, ZNF609, LSG1, RPL37A, SART3, RAD51AP1, RNU6-1301P, EFCAB5, AC124067.4, FAM13A, DDR1, ENSG00000258539, ENSG00000235159, DUT, MRPS23, TARDBP, EFHC1, DHRS9, SUGP2, RNF186-AS1, RPL37A-DT, EXOSC8, GSTA4, STARD4,
GLT8D2, CLDN7, EXOSC5, AP3B1, GAU1, GUSB, CLDN4, ACOT13, PLAAT4, MST1L, DPYSL2, RBM15-AS1, SPA17, ENSG00000226580, IFTAP, GABARAPL1, RNU5E-6P, GET3, SMIM31, MAPKAPK5, ENSG00000278773, DHRS7B, MIR194-1, EIF4ENIF1, AFMID,
EED, NUDT3, H2BC26, CAPS2, ANKRD16, DNAJC9-AS1, ZNF215, RIN2, PHKB, ZNF410, POC1B-GALNT4, RPL31, SUPT16H, KCNIP2-AS1, PDCD10, HEXIM2, NEDD4, MAP3K7, ENSG00000276418, EXOC7, SNORD45C, AIFM1, SCYL3, FDFT1, Z93241.1,
AL118558.3, RABEPK, SCAMP3, XPO1, H2BC13, AC104534.1, AC133552.5, TMEM248, NCAPG, HAX1, GTF2H1, RBMY2JP, RBM42, DDX47, ZNF79, ENSG00000237945, CIC, ACAD9, TMF1, AP3S2, LYSMD1, TIMM13, RPS9, ADSL, LAMA2,
POLR1G, H3C7, CFTR, TUFT1, PPP2R5C, STIL, HEPH, ENSG00000280032, ENSG00000260927, AC005828.4, CDK4, ZBTB2, STRADA, NME1-NME2, DHX16, CXCL2, C16orf95, FHIP1A-DT, RNU12, WBP1, AC010333.3, SPPL2A, TJP2, RABL3, LOC124903031,
RNU4-86P, REPIN1, ACSM3, DNAJB4, ADIPOR1, PNPLA4, LOC127814295, RPS23, C19orf48P, PPP2R2A, RFWD3, ENSG00000225760, AP1AR, CLIP1, TARS1, STIP1, IFT80, PDE4D, VPS50, TYW5, SFI1, AC027763.2, TMEM260, INO80E, IQCH,
SNRNP27, SNORD95, SON, TNPO3, TMEM106B, POLR2K, SMARCE1, GIRGL, DERL3, AC023790.2, GLRX5, PTK2B, USP30, CFDP1, LRRC40, PTPRO, ENSG00000228782, POLR1F, ENSG00000277599, VKORC1, UQCRFS1-DT, UBAP2L, SLC25A42, AFF1, ENSG00000233396,
ANXA2, IGF2BP3, SLC38A10, INTS8, ENSG00000212127, C8orf44, RNU6-2, ELP3, OASL, FASTKD4, LOC101929106, APTR, KDM2A, PHF12, CDC7, ANKRD13C, INTS9, SGMS2, UBB, TM4SF1, AC092944.1, NAIF1, LOC105370532, ENSG00000232874, UNC5B-AS1,
MIR3913-1, BLOC1S6, RAD1, EFCAB11, S100PBP, CTNND1, TM4SF4, CENPS-CORT, HELQ, THAP9-AS1, MRE11, BSDC1, MFSD6, RPS6KB2, ENSG00000281501, ADGRG6, LRIF1, ALG2, VTA1, HAVCR2, DMTF1, AC015802.4, TRAPPC6A, HIST1H3C, LOC124900562,
DDX18, ENSG00000176912, EIF5A2, SLC25A12, AC012313.9, RNU2-2, RPL39L, LINC01392, LAD1, MPHOSPH9, CLN3, SPDL1, COPS4, ENSG00000272677, SUDS3, MALSU1, CLPTM1, RAD17, MIR638, TBK1, EEF1AKMT1, SS18, GADD45B, SLCO2B1, DZANK1,
MIR4999, DUSP18, EPM2AIP1, AL132857.1, RNF167, NBN, AL161756.1, MYO15B, UTP15, SPRED2, EARS2, SEC61B, ENSG00000258704, GPSM3, TPD52L1, ZBTB35, NSUN3, POLDIP3, TMEM167B-DT, DDX41, RNU6-445P, DNAJC7, SPC25, C5orf34, SMTN,
UTP11, EEF1A1P23, HNRNPUL2, AKIRIN2, EBF1, H3-3B, TDP2, CASP4, TARS2, ZNF770, AL034349.1, RPL7L1, AMACR, FNBP4, DUSP6, TRAPPC13, IQCH-AS1, MIR3143, GGNBP2, ENSG00000215067, RBM39, ANKS4B, ENSG00000279901, ZC3H10, LINC00543,
ENSG00000230658, ITFG2-AS1, AL645941.1, SCP2, TPM1, ENSG00000259827, LRRC37A5P, ABCD3, ENSG00000235645, SEC62, GUCA2A, TRIM31, ENSG00000213594, SYNPR, NAPEPLD, STARD10, NFE2L2, NLN, LRRC28, EPS8, THAP12, HECW2-AS1, CETN3, RNF43, EMC9,
CRADD, PPP1R37, RBM26-AS1, LOC124907725, ENSG00000259943, SMIM2-AS1, ATP6V1E1, ZRANB2-DT, LCMT2, CLN6, CFAP70, MTFP1, ASAH1, RPP40, L3MBTL2, KCTD5, ENSG00000267314, CYP2J2, NR5A2, MIR4757, ANXA1, PIGB, WDR48, ZNF341-AS1, P4HB,
COXFA4, HNRNPA2B1, ENSG00000260173, SLC25A53, CDIPT, CEP120, SUPT5H, SHC4, CDIPTOSP, AL137802.2, COA4, ANKRD49, DHX8, NDUFA6-DT, VMP1, RPLP1, ME1, SLC30A10, ZNF165, YIPF3, BLOC1S4, RBM22, EFNA1, KBTBD6-DT, LTBP1,
TLCD4, SNORD59A, DLG2, ILF3, MED6, DSTN, PECR, CDC42SE1, HADHB, AREL1, PIH1D1, MRPL24, SCUBE2, TUT1, NDUFAF1, CD2BP2, ZMPSTE24, LOC124904332, IGFL2-AS1, TMX3, ECM2, MAP4K3, COL4A2, NXPE2, RNU2-17P,
ATP13A4, ZBED3-AS1, DELE1, RBM4, DEDD, AHRR, NMRAL1, GINS1, ATP11A, GSK3A, GALM, GPR160, TCF12, RBM47, ENSG00000271853, USP32, AC005921.2, ENSG00000258404, PITPNM1, ZMYND8, NUTM1, BRPF3, PANK1, PANK3, SLC39A9,
RAB2B, CFLAR, CTSB, BTRC, VAMP4, RAD54L, IFT74, MTRFR, VILL, TRBV30, EGR1, ENSG00000247199, DENND1B, MTMR11, ARHGAP11B-DT, BAIAP2L2, PMEL, STAP2, CROCCP2, MCM3AP, THUMPD3-AS1, HNRNPC, MIDEAS, ZNF189, CSNK1E,
NUDT5, SLC38A2-AS1, RN7SK, RPL6, KIAA1217, H6PD, NUSAP1, ROCK2, NDUFAF4, ENSG00000269590, ZNFX1, EXOSC7, PHLPP1, LRIG2, BCKDHA, CCDC97, PRORP, MBIP, SPRYD4, USP34, TROAP, RAB25, SUGCT, ENSG00000224727, NOA1,
PFKFB2, ENSG00000270269, SNORD1C, ENSG00000278050, UBE2D3, RIMKLB, SNHG16, GABPB1, TXK, LINC01562, AC134043.2, ENSG00000203804, PUS7L, NUF2, TLE3, AC091271.1, PURB, CFAP69, CEP57L1, RNF38, HBP1, BLOC1S3, FAM222A, SEPTIN2, F12,
IRF9, AC004053.1, ENSG00000259522, ENSG00000225513, LRCH4, RASSF6, AL121759.2, CDADC1, AL157400.5, NOX1, ADISSP, MSANTD4, ZBTB4, SSNA1, PSMA5, DKK1, ENSG00000268400, ENSG00000259867, CHCHD3, PRKCI, INO80, ARL1, ENSG00000249262, MTUS1, ZSWIM3,
RAB5IF, ATF4, POMP, LINC00881, PIGC, TIMELESS, CAAP1, SNHG21, POLR3G, LIPT1, HIKESHI, RPL34P1, ABCC3, ACTR10, WSB2, LINC02709, TTC32, AK6, DPH6-DT, ENSG00000255823, WDR11-DT, NEK9, AC008494.3, LINC02453, REXO1,
CNOT11, TRIP10, DET1, NUP42, RAD52, ARRB2, CREBL2, MANCR, UTP18, LINC02410, ABHD11, WNK1, RPUSD3, CSNK1A1, TBC1D16, LINC02253, COX7A2, SFSWAP, AL121790.2, ENSG00000252139, BUD31, NKTR, BRF2, ENSG00000245750, LINC03011,
DDC, MMADHC, ZNF384, RPS29, AGBL5, RAB5B, ZNF646, ZKSCAN5, PTCD2, MKLN1, ORMDL3, SKIDA1, FBXL12, GOT1, PAN2, AL353771.1, GULP1, CLCN3, ENSG00000259053, SH3BGRL3, ENSG00000258790, USP54, DYNLRB1, ADD3, ENSG00000139323,
OS9, IMMT, TTC33, BRAP, GCNT3, TBC1D17, ANAPC7, PEAK1, CREB3L2-AS1, AL121761.1, CHP1, GLCE, ITK, MYRFL, AC010201.1, CEP41, SLC38A2, AL353708.3, CEP128, BCLAF1, NAA80, ARPC1A, SNORD54, ACTR6, AC010327.5,
TPK1, LPAR5, THOC7, AC005256.1, HDLBP, DNAH7, TBC1D32, CHML, TSNAXIP1, OR10J2P, HNMT, MACROH2A1, ENSG00000275198, MXD3, ATG101, DHX35, ZC3HAV1, NUDCD3, SLC25A45, PYGL, PRPF40B, SNORD13, PEF1, ARHGEF28, SRR,
ZFP62, ODR4, PKP2, ENSG00000163156, SNRPA, RPL22L1, ENSG00000270024, ENSG00000254732, SUPT4H1, CNBD2, SLC38A11, TMEM33, SLC35E3, AMN1, DDX28, ZFYVE16, USP48, METTL25, FBXO38, TAF12, LOC93429, PDE6D, NDUFB4, ENSG00000265818, AMD1,
HLA-DMA, ENSG00000270136, AKAP10, MAP3K13, TSACC, ZNF143, FHL1P1, AL162258.2, CNTD1, GANC, SYNGR4, AP001160.3, THAP8, RSL24D1, C17orf67, ENSG00000258325, NKIRAS1, HOXB-AS3, LDLRAD4, ISG20L2, SLC22A4, SHMT2, ENSG00000280265, MAIP1, ABCB8,
CXCL3, KCNK1, C16orf95-DT, FBXL17, TAOK1, FADS2, SNRPE, TOB2, RAB11B, AURKAIP1, MICOS10, ELMOD3, YIPF4, ENSG00000258474, ENSG00000255121, ST3GAL4, RNASEH2A, AL645941.3, TMEM245, ALCAM, TMEM205, C12orf43, WRAP53, H2AC16, TMEM123-DT,
CDK13, BPGM, ENSG00000267322, PDAP1, NOP10, PLA2G4A, PTEN, WHR1, NDUFB1, JMY, H3C4, MATCAP2, KBTBD4, CSNK1D, RNPS1, RTRAF, G3BP2, NFKB1, MIX23, CASD1, FZR1, NFIB, PIM1, CAMLG, PHF14,
SRI, CHD8, ENSG00000227540, RANBP10, RPS6, HNRNPH1, HSPA1B, CCNI, CALCOCO1, PARPBP, TNRC6B, PCNX1, DMGDH, DNAJC16, TINAGL1, AC011498.1, EIF3A, GIPC2, BCL2L13, ATP5MG, SPINK5, BMS1, ENSG00000219993, STT3B, TOP2A,
ENSG00000228737, WDR70, SPRY4, MAP3K11, CZIB, AL451042.1, C17orf113, SMAGP, GART, IP6K2, RPF2, SNHG15, MGST2, ENSG00000255439, SP1, ENSG00000232098, HEG1, MCCC1, MYH9, CDH17, PROSER1, ARMC8, GDPD1, POLR1H, ALKBH2,
DCAF11, ODAD3, CCDC192, PSME1, ETFRF1, CPEB4, NR1D1, AP1G1, ICE1, TBX3, ANKMY2, UBFD1, PRMT1, NRAV, LSM5, DCAF6, TK1, ENSG00000279692, RNU6-92P, PISD, PPP4R3A, SLC4A2, LPAR6, PPP1R12B, HNRNPAB,
CITED2, NFE2L1, ENSG00000234690, HCFC2, PDCD6, RPL15, H2BC5, SNORD12C, ATAD2, STK11IP, ENSG00000260519, NAT10, EXOC4, BANF1, RSBN1L, PI3, CNOT1, SIRT4, SDR39U1, SLC38A4-AS1, TRIM15, RTCA, ARHGAP5, ENSG00000231304, PRCC,
ORMDL2, EVA1A-AS, LRRCC1, SRSF10, HINT3, ENSG00000279086, MRPL43, STAU1, ZFYVE26, ATP6V1D, DMXL2, HIGD1A, NGDN, AC116025.2, PSMB1, LZIC, CASP2, LINC00941, TIGD4, ACP3, ME2, DHDDS, TMPRSS4, PSMD5, HNRNPUL1,
EVI5L, TM2D1, PPP1R1B, PPIL2, TTC9C, ARRDC1, WLS, SUOX, LGR5, AL033384.1, IL13RA1, STOML2, H2BC21, FBXO8, PDCD6IP, SETD5, ENSG00000223745, RBBP5, ENSG00000270775, FAM8A1, H4C8, AL023803.3, SNHG17, LIX1L-AS1, PER1,
CFL1P1, ARID3A, ZNF775, NOL11, LOC124905716, MCTP2, EFL1, ATG4C, Y_RNA, COPS3, EMG1, EMP1, ALG5, YOD1, ITPRID2, SRSF3, EME1, RBM26, ENSG00000214439, RBBP8, ADPRHL1, PIK3R1, PTDSS1, DYNLL1, THAP10,
MORF4L2, SCAPER, HRH1, VSNL1, MIR4708, CDKL1, TTBK2, ELOVL5, BLOC1S1, AC016738.1, PPRC1, ENSG00000224505, ARHGAP32, NOSTRIN, SUMF2, TGIF1, LINC02331, HNRNPUL2-BSCL2, MYL11, MUC13, ENSG00000279029, SELENOP, ANP32E, LIMA1, MED4,
LETMD1, CCDC146, ENSG00000261832, THRAP3, FEM1B, CYB5R4, AD000671.3, RNU6ATAC, MRPS33, ZNF346, RPS13, LINC02747, COQ7-DT, NXT2, AC073508.3, ZNF207, PRELID2, BUB1B, GOLT1B, ZNF584, FOXA1, TDRD3, ENSG00000264772, PHB2, ENSG00000281348,
RNF145, NACA4P, SKAP2, SLC9A1, MTERF1, AC135048.3, TMEM69, HOXA11-AS, SCO2, AL353708.1, AC034102.3, ENSG00000273015, LOC105375166, RPTOR, PFAS, BFSP1, ENSG00000179362, RPS6KB1, FUBP1, CPEB2, HOXA-AS3, SNORD118, NUP214, RPS27A, UIMC1,
C1orf226, FH, AC104662.2, ALDH18A1
